Friedreich ataxia
Homo sapiens, DISEASES (Jensen lab), knowledge channel; confidence from 1 to 5

An autosomal recessive disease, usually of childhood onset, characterized pathologically by degeneration of the spinocerebellar tracts, posterior columns, and to a lesser extent the corticospinal tracts. Clinical manifestations include GAIT ATAXIA, pes cavus, speech impairment, lateral curvature of spine, rhythmic head tremor, kyphoscoliosis, congestive heart failure (secondary to a cardiomyopathy), and lower extremity weakness. Most forms of this condition are associated with a mutation in a gene on chromosome 9, at band q13, which codes for the mitochondrial protein frataxin. (From Adams et al., Principles of Neurology, 6th ed, p1081; N Engl J Med 1996 Oct 17;335(16):1169-75) The severity of Friedreich ataxia associated with expansion of GAA repeats in the first intron of the frataxin gene correlates with the number of trinucleotide repeats. (From Durr et al, N Engl J Med 1996 Oct 17;335(16):1169-75)

Identifier: DOID:12705
Synonyms: Friedreich's Ataxia; Friedreich's Disease; Friedreich's Familial Ataxia; Friedreich's Hereditary Ataxia; Friedreich's hereditary ataxias; Friedreich's hereditary spinal ataxia
Parent terms: is a autosomal recessive cerebellar ataxia; is a mitochondrial metabolism disease; is a primary cerebellar degeneration

Genes annotated directly (1):
- FXN (frataxin): confidence 5, MedlinePlus
